Biliary Tract Carcinoma
Homo sapiens, DisGeNET, all sources

UMLS: C4745063
Class: Neoplastic Process

Score below 0.1, mostly text-mined (25):
SMAD4, TP53, ATM, CDKN1B, CEACAM5, DAP, DCC, DNMT3B, EGFR, EGI, FGFR2, H2AX, HRAS, KRAS, MUC1, SERPINB5, PIK3CA, PIK3CB, PIK3CD, PIK3CG, RRM1, SCT, SKP2, SRC, XRCC1
